Organism: Mus musculus
Source: singleCellBase
Tissue: Kidney

Markers, PMID 29622724 (3):
Rhbg, Aqp2, Hsd11b2

Cell type: Ecting duct principal cell, Kidney
Papers: Single-cell transcriptomics of the Mouse kidney reveals potential cellular targets of kidney disease
